GOBP_CARDIAC_MUSCLE_CONTRACTION
Homo sapiens, MSigDB 2026.2.Hs, GO biological process

cardiac muscle contraction

Exact source: GO:0060048

Members (141):
- KCNJ2 (potassium inwardly rectifying channel subfamily J member 2)
- CACNA1C (calcium voltage-gated channel subunit alpha1 C)
- GJA1 (gap junction protein alpha 1)
- MIR133A1 (microRNA 133a-1)
- SLC8A1 (solute carrier family 8 member A1)
- KCNE5 (potassium voltage-gated channel subfamily E regulatory subunit 5)
- MYL2 (myosin light chain 2)
- SCN1B (sodium voltage-gated channel beta subunit 1)
- TRPM4 (transient receptor potential cation channel subfamily M member 4)
- CALM3 (calmodulin 3)
- MYH6 (myosin heavy chain 6)
- CAMK2D (calcium/calmodulin dependent protein kinase II delta)
- MIR30E (microRNA 30e)
- ADRA1B (adrenoceptor alpha 1B)
- SCN9A (sodium voltage-gated channel alpha subunit 9)
- ADRA1A (adrenoceptor alpha 1A)
- ATP2A1 (ATPase sarcoplasmic/endoplasmic reticulum Ca2+ transporting 1)
- P2RX4 (purinergic receptor P2X 4)
- RGS2 (regulator of G protein signaling 2)
- CHGA (chromogranin A)
- TNNI1 (troponin I1, slow skeletal type)
- SCN4A (sodium voltage-gated channel alpha subunit 4)
- ATP1B1 (ATPase Na+/K+ transporting subunit beta 1)
- SCN3B (sodium voltage-gated channel beta subunit 3)
- TNNI3K (TNNI3 interacting kinase)
- JPH2 (junctophilin 2)
- TTN (titin)
- TPM1 (tropomyosin 1)
- ZC3H12A (zinc finger CCCH-type containing 12A)
- MYBPC3 (myosin binding protein C3)
- ADCY10 (adenylate cyclase 10)
- ANK2 (ankyrin 2)
- AKAP9 (A-kinase anchoring protein 9)
- HCN4 (hyperpolarization activated cyclic nucleotide gated potassium channel 4)
- SCN2B (sodium voltage-gated channel beta subunit 2)
- GSTM2 (glutathione S-transferase mu 2)
- BMP10 (bone morphogenetic protein 10)
- KCNA5 (potassium voltage-gated channel subfamily A member 5)
- MIR328 (microRNA 328)
- FGF13 (fibroblast growth factor 13)
- PLN (phospholamban)
- STC1 (stanniocalcin 1)
- PIK3CG (phosphatidylinositol-4,5-bisphosphate 3-kinase catalytic subunit gamma)
- ATP1A1 (ATPase Na+/K+ transporting subunit alpha 1)
- NOS1 (nitric oxide synthase 1)
- GJA5 (gap junction protein alpha 5)
- ADRB2 (adrenoceptor beta 2)
- SCN2A (sodium voltage-gated channel alpha subunit 2)
- FKBP1C (FKBP prolyl isomerase family member 1C)
- KCNQ1 (potassium voltage-gated channel subfamily Q member 1)
- SNTA1 (syntrophin alpha 1)
- RYR2 (ryanodine receptor 2)
- RANGRF (RAN guanine nucleotide release factor)
- FKBP1B (FKBP prolyl isomerase 1B)
- KCNE4 (potassium voltage-gated channel subfamily E regulatory subunit 4)
- UCN (urocortin)
- HRC (histidine rich calcium binding protein)
- JPH3 (junctophilin 3)
- GSN (gelsolin)
- FLNA (filamin A)
- CAV1 (caveolin 1)
- FGF12 (fibroblast growth factor 12)
- MYL3 (myosin light chain 3)
- CAV3 (caveolin 3)
- SCN7A (sodium voltage-gated channel alpha subunit 7)
- CACNA2D1 (calcium voltage-gated channel auxiliary subunit alpha2delta 1)
- SCN5A (sodium voltage-gated channel alpha subunit 5)
- CTNNA3 (catenin alpha 3)
- KCND3 (potassium voltage-gated channel subfamily D member 3)
- SCN4B (sodium voltage-gated channel beta subunit 4)
- GRK2 (G protein-coupled receptor kinase 2)
- ATP1A2 (ATPase Na+/K+ transporting subunit alpha 2)
- TRDN (triadin)
- SLC9A1 (solute carrier family 9 member A1)
- CACNA1G (calcium voltage-gated channel subunit alpha1 G)
- PIK3CA (phosphatidylinositol-4,5-bisphosphate 3-kinase catalytic subunit alpha)
- GATA4 (GATA binding protein 4)
- ADRB3 (adrenoceptor beta 3)
- KCNN2 (potassium calcium-activated channel subfamily N member 2)
- ADORA1 (adenosine A1 receptor)
- KCNJ5 (potassium inwardly rectifying channel subfamily J member 5)
- CLIC2 (CLIC family member 2)
- SCN10A (sodium voltage-gated channel alpha subunit 10)
- GSTO1 (glutathione S-transferase omega 1)
- JPH4 (junctophilin 4)
- EHD3 (EH domain containing 3)
- RNF207 (ring finger protein 207)
- SCN11A (sodium voltage-gated channel alpha subunit 11)
- CALM2 (calmodulin 2)
- GPD1L (glycerol-3-phosphate dehydrogenase 1 like)
- ASPH (aspartate beta-hydroxylase)
- KCNJ3 (potassium inwardly rectifying channel subfamily J member 3)
- DSG2 (desmoglein 2)
- SUMO1 (small ubiquitin like modifier 1)
- NEDD4L (NEDD4 like E3 ubiquitin protein ligase)
- DSP (desmoplakin)
- SCN3A (sodium voltage-gated channel alpha subunit 3)
- MIR448 (microRNA 448)
- BIN1 (bridging integrator 1)
- JPH1 (junctophilin 1)
- CACNB2 (calcium voltage-gated channel auxiliary subunit beta 2)
- HSP90AA1 (heat shock protein 90 alpha family class A member 1)
- ATP2A2 (ATPase sarcoplasmic/endoplasmic reticulum Ca2+ transporting 2)
- SCN1A (sodium voltage-gated channel alpha subunit 1)
- MIR200C (microRNA 200c)
- CACNA1D (calcium voltage-gated channel subunit alpha1 D)
- MYH7 (myosin heavy chain 7)
- KCNE2 (potassium voltage-gated channel subfamily E regulatory subunit 2)
- ACE2 (angiotensin converting enzyme 2)
- KCNH2 (potassium voltage-gated channel subfamily H member 2)
- TNNC1 (troponin C1, slow skeletal and cardiac type)
- PDE4B (phosphodiesterase 4B)
- SMAD7 (SMAD family member 7)
- TNNT2 (troponin T2, cardiac type)
- CASQ2 (calsequestrin 2)
- TNNI3 (troponin I3, cardiac type)
- MIR1-1 (microRNA 1-1)
- TNNI2 (troponin I2, fast skeletal type)
- CALM1 (calmodulin 1)
- GJC1 (gap junction protein gamma 1)
- MYLK2 (myosin light chain kinase 2)
- NKX2-5 (NK2 homeobox 5)
- CSRP3 (cysteine and glycine rich protein 3)
- KCNE1 (potassium voltage-gated channel subfamily E regulatory subunit 1)
- SRI (sorcin)
- NPPA (natriuretic peptide A)
- PKP2 (plakophilin 2)
- TCAP (titin-cap)
- MYL4 (myosin light chain 4)
- MYH7B (myosin heavy chain 7B)
- PDE4D (phosphodiesterase 4D)
- DLG1 (discs large MAGUK scaffold protein 1)
- PRKACA (protein kinase cAMP-activated catalytic subunit alpha)
- FKBP1A (FKBP prolyl isomerase 1A)
- JUP (junction plakoglobin)
- NOS1AP (nitric oxide synthase 1 adaptor protein)
- DSC2 (desmocollin 2)
- DMD (dystrophin)
- KCNJ8 (potassium inwardly rectifying channel subfamily J member 8)
- KCNE3 (potassium voltage-gated channel subfamily E regulatory subunit 3)
- SCN8A (sodium voltage-gated channel alpha subunit 8)
